cellular response to molecule of fungal origin
Bos taurus, Gene Ontology annotations

Any process that results in a change in state or activity of a cell (in terms of movement, secretion, enzyme production, gene expression, etc.) as a result of a stimulus by molecules of fungal origin such as chito-octamer oligosaccharide.

Identifier: GO:0071226
Synonyms: cellular response to fungus associated molecule
Parent terms: is a response to molecule of fungal origin; is a cellular response to biotic stimulus
Aspect: biological process
Evidence codes: IEA electronic annotation; ISS sequence or structural similarity

Genes annotated directly (2):
- CLEC7A (C-type lectin domain containing 7A): involved in, IEA; ISS
- SYK (spleen associated tyrosine kinase): involved in, IEA
